TRBV7-9 (Homo sapiens): relations recorded in curated interaction databases

TRBV7-9 interacts with ARRB1 (IntAct) [PMID 24502978]; CD247 (IntAct) [PMID 24502978].